microRNA set: Axon
Species: Rattus norvegicus
Database: miEAA, RNALocate precursor

microRNAs (5):
rno-mir-128-2, rno-mir-146a, rno-mir-25, rno-mir-338, rno-mir-433
